Organism: Homo sapiens
Source: Rat Genome Database disease ontology annotations
Evidence codes: EXP inferred from experiment; IAGP association of genotype and phenotype; IEP expression pattern

Genes annotated directly (4):
- KIT (KIT proto-oncogene, receptor tyrosine kinase): IEP PMID:15780567
- KRT7 (keratin 7): EXP from CTD PMID:16927643
- MT-ND6 (mitochondrially encoded NADH dehydrogenase 6): IAGP from ClinVar
- PVALB (parvalbumin): EXP from CTD PMID:16927643

Further genes annotated to more specific terms (1):
- FLCN (folliculin)

Disease: oxyphilic adenoma
A usually benign glandular tumor composed of oxyphil cells, large cells with small irregular nuclei and dense acidophilic granules due to the presence of abundant MITOCHONDRIA. Oxyphil cells, also known as oncocytes, are found in oncocytomas of the kidney, salivary glands, and endocrine glands. In the thyroid gland, oxyphil cells are known as Hurthle cells and Askanazy cells.
Identifier: DOID:5389
Synonyms: follicular adenoma, oxyphilic cell; Huerthle cell tumor; Hurthle Cell Tumor; oncocytoma
Parent terms: is a endocrine organ benign neoplasm; is a adenoma
Child terms with annotated genes: renal oncocytoma (1)
